GO term: Fc-gamma receptor signaling pathway
Species: Gallus gallus
Database: Gene Ontology annotations
Description: The series of molecular signals initiated by the binding of the Fc portion of immunoglobulin G (IgG) to an Fc-gamma receptor on the surface of a target cell, and ending with the regulation of a downstream cellular process, e.g. transcription. The Fc portion of an immunoglobulin is its C-terminal constant region.
Identifier: GO:0038094
Synonyms: Fc-gamma receptor signalling pathway
Parent terms: is a Fc receptor signaling pathway
Child terms with annotated genes: Fc-gamma receptor signaling pathway involved in phagocytosis (3)
Aspect: biological process
Evidence codes: IEA electronic annotation

Genes annotated directly (2):
- CD247 (CD247 molecule): involved in, IEA
- LCK (LCK proto-oncogene, Src family tyrosine kinase): involved in, IEA

Further genes annotated to more specific terms (3):
- INFG (interferon gamma)
- NOS2 (nitric oxide synthase 2)
- MYO1G (myosin IG)
